Organism: Homo sapiens
Source: PTMsigDB
Category: disease-associated sites curated by PhosphoSitePlus

Proteins with sites that go up (5):
- CTNND1 (catenin delta 1): S268 up; PMID 27516388
- MAPK1 (mitogen-activated protein kinase 1): T185 up; Y187 up; PMID 17671177
- MAPK3 (mitogen-activated protein kinase 3): T202 up; Y204 up; PMID 17671177
- RPS6 (ribosomal protein S6): S240 up; S244 up; PMID 17671177
- TSC2 (TSC complex subunit 2): S939 up; T1462 up; S664 up; PMID 12150915, 17671177

Signature: tuberous sclerosis
